Organism: Macaca mulatta
Source: Gene Ontology annotations
Aspect: biological process
Evidence codes: IEA electronic annotation; ISS sequence or structural similarity

Genes annotated directly (1):
- SOX9 (SRY-box transcription factor 9): involved in, IEA; ISS

Further genes annotated to more specific terms (40):
- ACVR1 (activin A receptor type 1)
- ADAMTS19 (ADAM metallopeptidase with thrombospondin type 1 motif 19)
- ADAMTS5 (ADAM metallopeptidase with thrombospondin type 1 motif 5)
- APLNR (apelin receptor)
- BMP4 (bone morphogenetic protein 4)
- BMPR1A (bone morphogenetic protein receptor type 1A)
- BMPR2 (bone morphogenetic protein receptor type 2)
- DCHS1 (dachsous cadherin-related 1)
- DLL4 (delta like canonical Notch ligand 4)
- EFNA1 (ephrin A1)
- ELN (elastin)
- EMILIN1 (elastin microfibril interfacer 1)
- GATA3 (GATA binding protein 3)
- GATA4 (GATA binding protein 4)
- GATA5 (GATA binding protein 5)
- GJA5 (gap junction protein alpha 5)
- HEY2 (hes related family bHLH transcription factor with YRPW motif 2)
- HEYL (hes related family bHLH transcription factor with YRPW motif like)
- JAG1 (jagged canonical Notch ligand 1)
- NOTCH1 (notch receptor 1)
- NOTCH2 (notch receptor 2)
- RB1 (RB transcriptional corepressor 1)
- RBPJ (recombination signal binding protein for immunoglobulin kappa J region)
- RHOA (ras homolog family member A)
- SHOX2 (SHOX homeobox 2)
- SLIT2 (slit guidance ligand 2)
- SLIT3 (slit guidance ligand 3)
- SMAD2 (SMAD family member 2)
- SMAD6 (SMAD family member 6)
- SNAI1 (snail family transcriptional repressor 1)
- SNAI2 (snail family transcriptional repressor 2)
- SOX4 (SRY-box transcription factor 4)
- STRA6 (signaling receptor and transporter of retinol STRA6)
- TBX20 (T-box transcription factor 20)
- TGFB1 (transforming growth factor beta 1)
- TGFB2 (transforming growth factor beta 2)
- TGFBR2 (transforming growth factor beta receptor 2)
- TIE1 (tyrosine kinase with immunoglobulin like and EGF like domains 1)
- TNFRSF1A (TNF receptor superfamily member 1A)
- ZFPM1 (zinc finger protein, FOG family member 1)

GO term: heart valve development
The progression of a heart valve over time, from its formation to the mature structure. A heart valve is a structure that restricts the flow of blood to different regions of the heart and forms from an endocardial cushion.
Identifier: GO:0003170
Synonyms: cardiac valve development
Parent terms: is a animal gross anatomical part developmental process; part of heart development
Child terms with annotated genes: atrioventricular valve development (19); sinoatrial valve development (1); coronary sinus valve development (1); heart valve morphogenesis (37); semi-lunar valve development (34)
